Organism: Mus musculus
Source: Rat Genome Database disease ontology annotations
Evidence codes: IAGP association of genotype and phenotype; IEP expression pattern; IMP mutant phenotype; ISO sequence orthology

Genes annotated directly (193):
- Abcc6: ISO from ClinVar PMID:10811882
- Abcc8: ISO from ClinVar PMID:25741868
- Abcd2: treatment, IEP PMID:28200172
- Adrb2: ISO PMID:1651697
- Alad: ISO PMID:17720948
- Alg8: ISO from ClinVar PMID:23806237
- Alms1 (ALMS1, centrosome and basal body associated): ISO from ClinVar PMID:25741868
- Alpl: ISO from ClinVar PMID:10332035
- Alx4: ISO from ClinVar PMID:19692347
- Ankrd11: ISO from ClinVar PMID:21782149
- Anxa1: ISO PMID:9022675
- Anxa2 (annexin A2): ISO PMID:9022675
- Anxa5: ISO PMID:9022675
- Apoa5: ISO PMID:15941710
- Apoc3: ISO PMID:8429259
- Apoe: ISO from ClinVar PMID:25741868; ISO PMID:6816881
- App: treatment, ISO PMID:37368180
- Aqp3: ISO PMID:12595491
- Arid1b: ISO from ClinVar PMID:21801163
- Arsa: ISO PMID:7901316
- Atp1a3: ISO from ClinVar PMID:25741868
- Atp2a2 (ATPase, Ca++ transporting, cardiac muscle, slow twitch 2): ISO PMID:21217071
- Atp5po: ISO PMID:9733093 | treatment, ISO PMID:19878644
- Atp8a2: ISO from ClinVar PMID:28492532
- Bad: ISO PMID:22513421
- Bdnf: ISO PMID:20600205
- Bicd2: ISO from ClinVar PMID:25741868
- Braf: ISO from ClinVar PMID:25741868
- Cacna1a: ISO from ClinVar PMID:11439943
- Cat: treatment, ISO PMID:29896255
- Cav1 (caveolin 1, caveolae protein): ISO PMID:21611807
- Ccdc186: ISO from ClinVar PMID:33259146
- Ccnd2: ISO from ClinVar PMID:25741868
- Cdk5r1: ISO PMID:22987596
- Cdkl2: ISO from ClinVar PMID:25741868
- Chd7: ISO from ClinVar PMID:25741868
- Cnot1: ISO from ClinVar PMID:25741868
- Coasy: ISO from ClinVar PMID:25741868
- Col1a2: ISO PMID:8745212
- Col2a1: treatment, ISO PMID:17310101
- Col4a1: ISO from ClinVar PMID:25741868
- Cpt2: ISO from ClinVar PMID:25741868
- Cs: ISO PMID:15817832; ISO PMID:29748131
- Csnk2a1: ISO from ClinVar PMID:11574463
- Ctns: ISO from ClinVar PMID:12204010
- Cyp19a1: ISO PMID:20149258
- Cyp27a1: ISO from ClinVar PMID:17697869
- Dcx: ISO PMID:22595232
- Ddx3x: ISO from ClinVar PMID:25741868
- Dlg4: ISO from ClinVar PMID:25741868
- Dpysl2: ISO PMID:11694350
- Dysf: ISO from ClinVar PMID:17994539
- Elavl4: ISO PMID:12859688
- Entpd1: ISO PMID:15811553
- Ep300: ISO from ClinVar PMID:25741868
- F7: ISO PMID:989968
- F8: ISO from ClinVar PMID:19473423
- Fat1: ISO from ClinVar PMID:25741868
- Fbn1: ISO from ClinVar PMID:17576681
- Foxp3: treatment, ISO PMID:29896255
- Galns: ISO from ClinVar PMID:15235041
- Gip: ISO PMID:9030821
- Gli2: ISO from ClinVar PMID:28492532
- Gm25541: ISO from ClinVar PMID:25741868
- Gnas: ISO from ClinVar PMID:10980525
- Gnb1: ISO from ClinVar PMID:25485910
- Gpx1: treatment, ISO PMID:22733496
- Grin1: ISO from ClinVar PMID:25741868
- Grin2b: ISO from ClinVar PMID:25741868
- Grk3: ISO PMID:19728039
- Gsn: ISO PMID:2848627
- H2-Ab1: susceptibility, ISO PMID:17588142
- H2-Eb1: ISO PMID:17588142
- Hsd3b1: ISO PMID:17244746
- Huwe1: ISO from ClinVar PMID:25741868
- Ifng: treatment, ISO PMID:29896255
- Igf1: ISO PMID:1380443
- Igfbp2: ISO PMID:11834454
- Igsf1: ISO from ClinVar PMID:25741868
- Il10 (interleukin 10): ISO PMID:24534949 | treatment, ISO PMID:29896255
- Il4 (interleukin 4): treatment, ISO PMID:29896255
- Insr (insulin receptor): ISO from ClinVar PMID:25741868
- Iqsec2: ISO from ClinVar PMID:25741868
- Isl1: susceptibility, IMP PMID:26296153
- Kat6a (K(lysine) acetyltransferase 6A): ISO from ClinVar PMID:25741868
- Kat6b: ISO from ClinVar PMID:22265014
- Kcna1: ISO from ClinVar PMID:28492532
- Kcnh1: ISO from ClinVar PMID:25741868
- Kmt2b: ISO from ClinVar PMID:25741868
- Kmt2d: ISO from ClinVar PMID:18414213
- Kynu: ISO from ClinVar PMID:25741868
- L1cam: ISO PMID:11085884
- Lama2: ISO from ClinVar PMID:28492532
- Larp7: ISO from ClinVar PMID:25741868
- Lig4: ISO from ClinVar PMID:11779494
- Lipc: ISO PMID:12841343; ISO PMID:9106496
- Magel2: ISO from ClinVar PMID:25473036
- Map1a: ISO PMID:3252178
- Map1b: ISO PMID:3252178
- Mapt: treatment, ISO PMID:37368180
- Mast3: ISO from ClinVar PMID:25741868
- Mb: ISO PMID:25098716
- Mbp: ISO PMID:11592121
- Mecp2 (methyl CpG binding protein 2): ISO from ClinVar PMID:25741868
- Mks1: ISO from ClinVar PMID:16415886
- Mobp: ISO PMID:11592121
- Mpdu1: ISO from ClinVar PMID:28940310
- Msh6: ISO from ClinVar PMID:15483016
- Mstn: ISO PMID:18997488
- mt-Nd3 (NADH dehydrogenase 3, mitochondrial): ISO PMID:7763274
- mt-Tk: ISO from ClinVar PMID:12784281
- Mt3: ISO PMID:10407136
- Mthfr: ISO PMID:7990714
- Mtm1: ISO from ClinVar PMID:10063835
- Mvk: ISO from ClinVar PMID:25741868
- Mycbp2: ISO from ClinVar PMID:25741868
- Myh6: ISO PMID:1703406
- Myh7: ISO PMID:1703406; ISO from ClinVar PMID:27532257; ISO PMID:2950137
- Myo7a: ISO from ClinVar PMID:15121790
- Ncam1: ISO PMID:20412599
- Ncoa1 (nuclear receptor coactivator 1): ISO PMID:11850121
- Ncor1: ISO PMID:11850121
- Nefh: treatment, ISO PMID:10439464
- Nefl (neurofilament, light polypeptide): treatment, ISO PMID:10439464
- Nefm (neurofilament, medium polypeptide): treatment, ISO PMID:10439464
- Ngf: ISO PMID:19233274
- Nos2: ISO PMID:21196918
- Nos3: ISO PMID:29214681
- Npy: ISO PMID:26538454
- Nr1d1: ISO PMID:1315530
- Nrgn: ISO PMID:20041985 | treatment, ISO PMID:16004982
- Otof: ISO PMID:17376979
- Palb2: ISO from ClinVar PMID:25085752
- Pam (peptidylglycine alpha-amidating monooxygenase): ISO PMID:8940376
- Pclo (piccolo (presynaptic cytomatrix protein)): ISO from ClinVar PMID:25741868
- Pcna: ISO PMID:21273639
- Pcsk1: ISO PMID:15291740; ISO PMID:16926379
- Pdha1: ISO from ClinVar PMID:25741868
- Phka1: ISO PMID:2774570
- Pitx2: ISO PMID:17982271
- Pjvk: ISO from ClinVar PMID:16804542
- Plod1 (procollagen-lysine, 2-oxoglutarate 5-dioxygenase 1): ISO PMID:15817667
- Plod2: ISO PMID:15817667
- Plod3: ISO PMID:15817667
- Plvap: ISO from ClinVar PMID:25741868
- Pnpla3: treatment, ISO PMID:19619606
- Pogz: ISO from ClinVar PMID:25741868
- Pomc: ISO PMID:26538454
- Psmb9: IAGP PMID:19924240
- Pten: ISO from ClinVar PMID:16199547
- Ptpn11: ISO from ClinVar PMID:11992261
- Ptpn22: ISO PMID:22493691
- Pura: ISO from ClinVar PMID:25741868
- Reln: ISO PMID:10436054
- Ryr1: ISO from ClinVar PMID:25741868
- Scn9a (sodium channel, voltage-gated, type IX, alpha): ISO from ClinVar PMID:19763161
- Sdha: ISO from ClinVar PMID:10976639
- Serpina7: ISO PMID:2106883
- Sgpl1: ISO from ClinVar PMID:25741868
- Shh: ISO PMID:18827446
- Slc16a2: ISO from CTD PMID:31121238
- Slc26a4: ISO from ClinVar PMID:25741868
- Slc26a5: IEP PMID:19176829; ISO PMID:17520268
- Slc2a1: ISO PMID:16581179
- Slc30a10: ISO from CTD PMID:28860195
- Slc34a1 (solute carrier family 34 (sodium phosphate), member 1): ISO PMID:17409279
- Slc35c1: ISO from ClinVar PMID:25741868
- Slc9a1 (solute carrier family 9 (sodium/hydrogen exchanger), member 1): ISO PMID:12039959
- Sod1: ISO PMID:21607622 | treatment, ISO PMID:22076484
- Sod2: treatment, ISO PMID:29896255
- Srd5a1 (steroid 5 alpha-reductase 1): ISO PMID:20303481
- Star: ISO PMID:17244746
- Stxbp1: ISO from ClinVar PMID:25741868
- Syt1: ISO from ClinVar PMID:15456828
- Tango2: ISO from ClinVar PMID:25741868
- Tbck: ISO from ClinVar PMID:16199547
- Tbx19 (T-box 19): ISO from ClinVar PMID:25741868
- Tcf4: ISO from ClinVar PMID:24126932
- Tg: ISO from ClinVar PMID:10403171; ISO PMID:11089535 | treatment, ISO PMID:16365524
- Thbd: ISO PMID:22985614
- Thra: ISO from ClinVar PMID:25670821
- Tomm70a: ISO PMID:10582581
- Tpo: ISO from ClinVar PMID:25741868
- Trh: ISO PMID:16926379
- Trhr: ISO from CTD PMID:9141550
- Trio: ISO from ClinVar PMID:25741868
- Trpv4: ISO from ClinVar PMID:25741868
- Tshb: ISO from CTD PMID:18031379; ISO PMID:1971148
- Ubr5: ISO from ClinVar PMID:23029623
- Ucp2: ISO PMID:21190599
- Ucp3: ISO PMID:17012607
- Wdr36: ISO from ClinVar PMID:25741868
- Wnt3a: ISO PMID:19233274

Genes annotated directly: ISO from ClinVar (12):
Pkd2, Hmgb1, Prkar1a, Med13l, Pcnt, Rps6ka3, Spast, Tbce, Shank3, Lama5, Adnp, Macf1

Further genes annotated to more specific terms (52):
- Arpc5 (actin related protein 2/3 complex, subunit 5)
- Atp5pd (ATP synthase peripheral stalk subunit d)
- Bche (butyrylcholinesterase)
- Bglap (bone gamma carboxyglutamate protein)
- Cldn9 (claudin 9)
- Ddx11 (DEAD/H box helicase 11)
- Diaph1 (diaphanous related formin 1)
- Duox2 (dual oxidase 2)
- Duoxa2 (dual oxidase maturation factor 2)
- Dync1h1 (dynein cytoplasmic 1 heavy chain 1)
- Egr1 (early growth response 1)
- Ezh2 (enhancer of zeste 2 polycomb repressive complex 2 subunit)
- Fancb (Fanconi anemia, complementation group B)
- Fos (Fos proto-oncogene, AP-1 transcription factor subunit)
- Foxe1 (forkhead box E1)
- Foxi1 (forkhead box I1)
- G6pdx (glucose-6-phosphate dehydrogenase X-linked)
- Gh (growth hormone)
- Ghr (growth hormone receptor)
- Glis3 (GLIS family zinc finger 3)
- Hbb-b1 (hemoglobin, beta adult major chain)
- Inhbb (inhibin beta-B)
- Irs4 (insulin receptor substrate 4)
- Iyd (iodotyrosine deiodinase)
- Kcnj10 (potassium inwardly-rectifying channel, subfamily J, member 10)
- Lhx3 (LIM homeobox protein 3)
- Ngfr (nerve growth factor receptor (TNFR superfamily, member 16))
- Nkx2-1 (NK2 homeobox 1)
- Nkx2-5 (NK2 homeobox 5)
- Nsd1 (nuclear receptor-binding SET-domain protein 1)
- Otx2 (orthodenticle homeobox 2)
- Pax8 (paired box 8)
- Ppargc1a (peroxisome proliferative activated receptor, gamma, coactivator 1 alpha)
- Prps1 (phosphoribosyl pyrophosphate synthetase 1)
- Ptger2 (prostaglandin E receptor 2 (subtype EP2))
- Rab5b (RAB5B, member RAS oncogene family)
- Runx2 (runt related transcription factor 2)
- Sall1 (spalt like transcription factor 1)
- Sbds (SBDS ribosome maturation factor)
- Slc26a7 (solute carrier family 26, member 7)
- Slc5a5 (solute carrier family 5 (sodium iodide symporter), member 5)
- Smarca2 (SWI/SNF related BAF chromatin remodeling complex subunit ATPase 2)
- Syn1 (synapsin I)
- Tbl1x (transducin beta like 1 X-linked)
- Thrb (thyroid hormone receptor beta)
- Tshr (thyroid stimulating hormone receptor)
- Ttf1 (transcription termination factor, RNA polymerase I)
- Tubb1 (tubulin, beta 1 class VI)
- Ube3b (ubiquitin protein ligase E3B)
- Ubr1 (ubiquitin protein ligase E3 component n-recognin 1)
- Ubr7 (ubiquitin protein ligase E3 component n-recognin 7 (putative))
- Wdr44 (WD repeat domain 44)

Disease: hypothyroidism
A thyroid gland disease which involves an underproduction of thyroid hormone.
Identifier: DOID:1459
Synonyms: hypothyroidisms; thyroid deficiency; thyroid insufficiency; Thyroid-Stimulating Hormone Deficiencies; Thyroid Stimulating Hormone Deficiency; TSH Deficiencies
Parent terms: is a syndrome; is a thyroid gland disease
Child terms with annotated genes: congenital hypothyroidism (63); Bamforth-Lazarus syndrome (2); IGSF1 deficiency syndrome (2); thyroid hormone resistance syndrome (5); Johanson-Blizzard syndrome (1); Li-Campeau Syndrome (1); Thyrotropin-Releasing Hormone Deficiency (2); BRANCHIAL ARCH ABNORMALITIES, CHOANAL ATRESIA, ATHELIA, HEARING LOSS, AND HYPOTHYROIDISM SYNDROME (1)
